# MAST syndrome

Organism: Mus musculus
Source: Rat Genome Database disease ontology annotations
Evidence codes: IAGP association of genotype and phenotype; ISO sequence orthology

A hereditary spastic paraplegia associated with dementia.

Genes annotated directly (1):
- Spg21 (SPG21, maspardin): IAGP from MouseDO; ISO from CTD; ISO from OMIM; 1 more

Identifier: DOID:0060245
Synonyms: autosomal recessive spastic paraplegia 21; autosomal recessive spastic paraplegia type 21; hereditary spastic paraplegia 21; SPG21
Parent terms: is a dementia; is a syndrome; is a hereditary spastic paraplegia
